# assembly of large subunit precursor of preribosome

Organism: Danio rerio
Source: Gene Ontology annotations
Aspect: biological process
Evidence codes: IBA biological aspect of ancestor

The aggregation, arrangement and bonding together of a set of components to form the large subunit precursor of the preribosome.

Genes annotated directly (1):
- eif6 (eukaryotic translation initiation factor 6): involved in, IBA

Identifier: GO:1902626
Synonyms: preribosome, large subunit precursor formation
Parent terms: is a protein-RNA complex assembly; part of ribosomal large subunit assembly
